Organism: Homo sapiens
Source: Harmonizome dataset HuGE Navigator Gene-Phenotype Associations
Set type: phenotype
Association: gene-phenotype associations by automated GWAS curation
Measurement: genetic association by text-mining

Genes (150):
- ACE (angiotensin I converting enzyme)
- ACVR2A (activin A receptor type 2A)
- ACVR2B (activin A receptor type 2B)
- ACVRL1 (activin A receptor like type 1)
- ADGRE1 (adhesion G protein-coupled receptor E1)
- ADGRG1 (adhesion G protein-coupled receptor G1)
- ADGRG3 (adhesion G protein-coupled receptor G3)
- AQP1 (aquaporin 1 (Colton blood group))
- AQP8 (aquaporin 8)
- AQP9 (aquaporin 9)
- B3GNT3 (UDP-GlcNAc:betaGal beta-1,3-N-acetylglucosaminyltransferase 3)
- BMP2 (bone morphogenetic protein 2)
- BMP7 (bone morphogenetic protein 7)
- BMP8A (bone morphogenetic protein 8a)
- CACNA1C (calcium voltage-gated channel subunit alpha1 C)
- CACNA1D (calcium voltage-gated channel subunit alpha1 D)
- CACNA1E (calcium voltage-gated channel subunit alpha1 E)
- CACNA1S (calcium voltage-gated channel subunit alpha1 S)
- CALCR (calcitonin receptor)
- CALCRL (calcitonin receptor like receptor)
- CASR (calcium sensing receptor)
- CCK (cholecystokinin)
- CCKAR (cholecystokinin A receptor)
- CCL25 (C-C motif chemokine ligand 25)
- CHI3L1 (chitinase 3 like 1)
- CMA1 (chymase 1)
- CXCL14 (C-X-C motif chemokine ligand 14)
- EGF (epidermal growth factor)
- EGFR (epidermal growth factor receptor)
- FGF1 (fibroblast growth factor 1)
- FGF10 (fibroblast growth factor 10)
- FGF9 (fibroblast growth factor 9)
- FOLR1 (folate receptor alpha)
- FOLR2 (folate receptor beta)
- GABBR2 (gamma-aminobutyric acid type B receptor subunit 2)
- GC (GC vitamin D binding protein)
- GFRA1 (GDNF family receptor alpha 1)
- GHRHR (growth hormone releasing hormone receptor)
- GIP (gastric inhibitory polypeptide)
- GIPR (gastric inhibitory polypeptide receptor)
- GNRH1 (gonadotropin releasing hormone 1)
- GPR37 (G protein-coupled receptor 37)
- GPR39 (G protein-coupled receptor 39)
- GPR50 (G protein-coupled receptor 50)
- GPR87 (G protein-coupled receptor 87)
- GPRC5B (G protein-coupled receptor class C group 5 member B)
- GPRC5D (G protein-coupled receptor class C group 5 member D)
- GRK4 (G protein-coupled receptor kinase 4)
- GRK6 (G protein-coupled receptor kinase 6)
- HBEGF (heparin binding EGF like growth factor)
- HGF (hepatocyte growth factor)
- HGFAC (HGF activator)
- IL10 (interleukin 10)
- IL10RA (interleukin 10 receptor subunit alpha)
- IL10RB (interleukin 10 receptor subunit beta)
- IL12RB1 (interleukin 12 receptor subunit beta 1)
- IL12RB2 (interleukin 12 receptor subunit beta 2)
- IL15RA (interleukin 15 receptor subunit alpha)
- IL18R1 (interleukin 18 receptor 1)
- IL2 (interleukin 2)
- IL2RA (interleukin 2 receptor subunit alpha)
- IL2RB (interleukin 2 receptor subunit beta)
- IL3 (interleukin 3)
- IL4 (interleukin 4)
- IL4R (interleukin 4 receptor)
- IL7R (interleukin 7 receptor)
- IL9R (interleukin 9 receptor)
- KCNE1 (potassium voltage-gated channel subfamily E regulatory subunit 1)
- KCNJ1 (potassium inwardly rectifying channel subfamily J member 1)
- KCNJ14 (potassium inwardly rectifying channel subfamily J member 14)
- KCNJ4 (potassium inwardly rectifying channel subfamily J member 4)
- KCNJ6 (potassium inwardly rectifying channel subfamily J member 6)
- KCNMA1 (potassium calcium-activated channel subfamily M alpha 1)
- KCNMB1 (potassium calcium-activated channel subfamily M regulatory beta subunit 1)
- KCNMB3P1 (KCNMB3 pseudogene 1)
- KCNQ1 (potassium voltage-gated channel subfamily Q member 1)
- LACC1 (laccase domain multifunctional purine nucleosidase 1)
- LHCGR (luteinizing hormone/choriogonadotropin receptor)
- LTBP2 (latent transforming growth factor beta binding protein 2)
- LTBP4 (latent transforming growth factor beta binding protein 4)
- MET (MET proto-oncogene, receptor tyrosine kinase)
- MLNR (motilin receptor)
- NOS3 (nitric oxide synthase 3)
- NPHP1 (nephrocystin 1)
- NPHS1 (NPHS1 adhesion molecule, nephrin)
- NTRK1 (neurotrophic receptor tyrosine kinase 1)
- NTSR1 (neurotensin receptor 1)
- OPRM1 (opioid receptor mu 1)
- OSMR (oncostatin M receptor)
- OSTF1 (osteoclast stimulating factor 1)
- P2RX7 (purinergic receptor P2X 7)
- PDGFRA (platelet derived growth factor receptor alpha)
- PDGFRB (platelet derived growth factor receptor beta)
- PHEX (phosphate regulating endopeptidase X-linked)
- POMC (proopiomelanocortin)
- PRL (prolactin)
- PTH (parathyroid hormone)
- PTH1R (parathyroid hormone 1 receptor)
- RYR1 (ryanodine receptor 1)
- RYR2 (ryanodine receptor 2)
- RYR3 (ryanodine receptor 3)
- SCAMP2 (secretory carrier membrane protein 2)
- SCNN1A (sodium channel epithelial 1 subunit alpha)
- SCNN1B (sodium channel epithelial 1 subunit beta)
- SERPINB1 (serpin family B member 1)
- SLC10A1 (solute carrier family 10 member 1)
- SLC11A1 (solute carrier family 11 member 1)
- SLC12A1 (solute carrier family 12 member 1)
- SLC13A2 (solute carrier family 13 member 2)
- SLC14A1 (solute carrier family 14 member 1 (Kidd blood group))
- SLC15A1 (solute carrier family 15 member 1)
- SLC15A2 (solute carrier family 15 member 2)
- SLC16A8 (solute carrier family 16 member 8)
- SLC19A1 (solute carrier family 19 member 1)
- SLC1A4 (solute carrier family 1 member 4)
- SLC1A6 (solute carrier family 1 member 6)
- SLC1A7 (solute carrier family 1 member 7)
- SLC22A1 (solute carrier family 22 member 1)
- SLC22A14 (solute carrier family 22 member 14)
- SLC27A4 (solute carrier family 27 member 4)
- SLC2A1 (solute carrier family 2 member 1)
- SLC2A2 (solute carrier family 2 member 2)
- SLC2A3 (solute carrier family 2 member 3)
- SLC4A1 (solute carrier family 4 member 1 (Diego blood group))
- SLC4A2 (solute carrier family 4 member 2)
- SLC5A1 (solute carrier family 5 member 1)
- SLC6A11 (solute carrier family 6 member 11)
- SLC6A12 (solute carrier family 6 member 12)
- SLC6A13 (solute carrier family 6 member 13)
- SLC6A2 (solute carrier family 6 member 2)
- SLC6A5 (solute carrier family 6 member 5)
- SLC6A6 (solute carrier family 6 member 6)
- SLC6A7 (solute carrier family 6 member 7)
- SLC7A2 (solute carrier family 7 member 2)
- SLC7A9 (solute carrier family 7 member 9)
- SLC8A1 (solute carrier family 8 member A1)
- SLC9A3 (solute carrier family 9 member A3)
- SLCO2A1 (solute carrier organic anion transporter family member 2A1)
- SPACA1 (sperm acrosome associated 1)
- SSTR3 (somatostatin receptor 3)
- STC2 (stanniocalcin 2)
- TFRC (transferrin receptor)
- TGFB1 (transforming growth factor beta 1)
- TGFBR3 (transforming growth factor beta receptor 3)
- TNFSF14 (TNF superfamily member 14)
- TRAPPC10 (trafficking protein particle complex subunit 10)
- VDR (vitamin D receptor)
- VEGFA (vascular endothelial growth factor A)
- VIPR1 (vasoactive intestinal peptide receptor 1)
- VWF (von Willebrand factor)

Gene set: Hyperparathyroidism, Secondary
